# mitotic recombination-dependent replication fork processing

Organism: Xenopus tropicalis
Source: Gene Ontology annotations
Aspect: biological process
Evidence codes: IEA electronic annotation

Replication fork processing that includes recombination between DNA near the arrested fork and homologous sequences. Proteins involved in homologous recombination are required for replication restart.

Genes annotated directly (1):
- rad51 (RAD51 recombinase): acts upstream of or within, IEA

Identifier: GO:1990426
Synonyms: homologous recombination-dependent replication fork processing; mitotic recombination involved in collapsed replication fork processing; mitotic recombination involved in recovery from replication fork arrest; mitotic recombination involved in recovery from replication fork stalling
Parent terms: is a replication fork processing; is a mitotic DNA replication maintenance of fidelity
